ZNF90 (zinc finger protein 90)
Homo sapiens, DoRothEA, low-confidence levels D and E

Confidence scale: A (highest, curated) to E (lowest, predicted from motifs or co-expression)

Confidence E, positive mode of regulation (243):
OBSCN, DNMT3A, TMEM63A, TRIM45, CPEB1, TRIM17, POLN, PDE7A, FCHSD1, ABCB9, CCDC30, APOBEC3G, EHMT2, KATNAL2, AFMID, COA1, CEP162, TBC1D8B, CEP164, BCO2, GGA1, PRR3, MSANTD2, SANBR, BRME1,
ZNF681, UNK, HHAT, DZANK1, SCRN2, OGG1, PIF1, ARHGAP12, ZNF675, TTC21A, DENND6B, EFHC1, DTX2, COQ4, ZNF506, HELLS, DMAP1, LRRC37A3, P4HTM, ZNF254, RNF44, ANKRD13D, GRTP1, HAUS5, UBA7,
MYL6B, TOP6BL, SKP2, MAU2, DGLUCY, SYCP2, TRANK1, RAD9A, SMO, CUBN, TNFRSF25, ARHGAP32, RADX, HDAC10, ZMYM1, PABPC1L, SETD4, CROCC, MCC, ACSF2, NAA40, VPS8, DPH7, ZNF726, ZNF717,
TVP23C, TAF13, NAPSA, SULT1A1, FBF1, C2orf68, INTS4, WDR59, BTN2A2, PGAP2, EXOC3L4, XYLT2, HPS4, GAL3ST4, ZNF93, P2RX4, CEP131, MOV10, ZNF682, CBFA2T2, CHTF18, ZNF678, BTN3A1, NSUN6, ZNF793,
ZNF431, APOBEC3D, ZNF519, PROCA1, TONSL, ZNF334, PTK7, ZNF462, ODAD1, VANGL2, TBX6, AP1G2, VSIG10, PLAG1, RECQL5, MRNIP, RABL2A, NEIL1, TBC1D32, SLC35H1, CCDC191, ANKMY1, ZBTB25, GDPD3, GABBR1,
GALT, RFC5, CCDC74B, SRGAP3, MMS22L, MST1, CREB3L4, CFAP44, VILL, CEP78, JMJD7-PLA2G4B, ZNF138, ARHGAP19, IFT172, CENPP, TTLL3, CDK5RAP3, GGA2, PHKA2, TSPAN10, TRAIP, IFI27L1, METTL17, CNTROB, RBL1,
ZNF814, SLX4IP, CMTM1, CLEC2D, FCSK, CEP152, CACNB4, SFI1, ZNF91, PIDD1, SPICE1, RUSC1, PRRT1, ACSF3, KNTC1, OXER1, POLM, ETF1, CCDC14, C20orf96, MBOAT1, RAD54B, ZNF248, ST8SIA1, COG7,
ANXA2R, DDB2, DLG3, LRIG2, PARP10, MAN1B1, GUSB, MAPRE1, ZNF257, PLCD4, KIAA1614, DNM3, FANCG, NUP43, PPP2R3B, MTF2, ITGA2B, ZNF486, SH3YL1, AGBL2, NUDT6, CACNA1F, GTPBP3, H2BC26, SGK2,
CEP128, ZNF738, POGZ, SLC27A1, MKS1, TCTN2, MROH7, CCDC150, CEP72, SEMA4G, FAM111A, GDPD1, CCDC159, LIG1, ASAP3, AGAP3, TNFRSF14, NINL, SH3GLB2, SGSM3, DTX4, ZNF680, OPHN1, ATG16L2, KAT2A,
CEP43, NYNRIN, WDR27, IRF3, IFT80, APOBEC3F, ZNF133, C21orf58, UAP1L1, ANAPC4, ZNF273, TIGD1, RABL2B, POLG2, C15orf40, CDRT4, DNMT3B, CCHCR1
